Curated Gene Ontology annotations of one organism
Evidence codes: EXP inferred from experiment; IDA direct assay; IEP expression pattern; IMP mutant phenotype; ISS sequence or structural similarity

2-dehydropantoate 2-reductase activity (molecular function, GO:0008677)
- LL1323 (2-dehydropantoate 2-reductase): enables, ISS

4 iron, 4 sulfur cluster binding (molecular function, GO:0051539)
- hemW (Heme chaperone HemW): enables, IDA PMID:22142238

6-phosphofructokinase activity (molecular function, GO:0003872)
- pfkA (ATP-dependent 6-phosphofructokinase): enables, IDA PMID:8478320

ATP binding (molecular function, GO:0005524)
- dhaL (PTS-dependent dihydroxyacetone kinase, ADP-binding subunit DhaL): enables, IDA PMID:18957416

L-phosphoserine phosphatase activity (molecular function, GO:0036424)
- serB (Phosphoserine phosphatase): enables, EXP PMID:25848029

N5-(carboxyethyl)ornithine synthase activity (molecular function, GO:0047126)
- ceo (N(5)-(carboxyethyl)ornithine synthase): enables, ISS

NAD binding (molecular function, GO:0051287)
- gap (Glyceraldehyde-3-phosphate dehydrogenase): enables, ISS
- mleS (Malolactic enzyme): enables, ISS

NAD+ binding (molecular function, GO:0070403)
- hom (Homoserine dehydrogenase): enables, ISS

beta-phosphoglucomutase activity (molecular function, GO:0008801)
- pgmB (Beta-phosphoglucomutase): enables, IDA PMID:15005616; enables, EXP PMID:9084169; enables, EXP PMID:15996095

carboxy-lyase activity (molecular function, GO:0016831)
- mleS: enables, ISS

galactoside O-acetyltransferase activity (molecular function, GO:0008870)
- lacA (Galactoside O-acetyltransferase): enables, ISS

glutamine synthetase activity (molecular function, GO:0004356)
- glnA (Glutamine synthetase): enables, ISS

glyceraldehyde-3-phosphate dehydrogenase (NAD+) (phosphorylating) activity (molecular function, GO:0004365)
- gap: enables, ISS

glycerol kinase activity (molecular function, GO:0004370)
- glpK (Glycerol kinase): enables, ISS

guanine phosphoribosyltransferase activity (molecular function, GO:0052657)
- hpt (Hypoxanthine-guanine phosphoribosyltransferase): enables, ISS

homoserine dehydrogenase activity (molecular function, GO:0004412)
- hom: enables, ISS

hypoxanthine phosphoribosyltransferase activity (molecular function, GO:0004422)
- hpt: enables, ISS

imidazoleglycerol-phosphate dehydratase activity (molecular function, GO:0004424)
- hisB (Imidazoleglycerol-phosphate dehydratase): enables, ISS

ketol-acid reductoisomerase activity (molecular function, GO:0004455)
- ilvC (Ketol-acid reductoisomerase (NADP(+))): enables, EXP PMID:23776225

magnesium ion binding (molecular function, GO:0000287)
- dhaL: enables, IDA PMID:18957416
- pgmB: enables, IDA PMID:8071206

malolactic enzyme activity (molecular function, GO:0043883)
- mleS: enables, ISS

manganese ion binding (molecular function, GO:0030145)
- mleS: enables, ISS

mannan binding (molecular function, GO:2001065)
- pmi (Mannose-6-phosphate isomerase): enables, IDA (happens during response to acidic pH; part of adhesion of symbiont to host) PMID:19898842
- groEL (Chaperonin GroEL): enables, IDA (happens during response to acidic pH; part of adhesion of symbiont to host) PMID:19898842
- infA (Translation initiation factor IF-1): enables, IDA (happens during response to acidic pH; part of adhesion of symbiont to host) PMID:19898842
- cysS (Cysteine--tRNA ligase): enables, IDA (happens during response to acidic pH; part of adhesion of symbiont to host) PMID:19898842
- grpE (Protein GrpE): enables, IDA (happens during response to acidic pH; part of adhesion of symbiont to host) PMID:19898842
- gap: enables, IDA (happens during response to acidic pH; part of adhesion of symbiont to host) PMID:19898842
- fbaA (Fructose-bisphosphate aldolase): enables, IDA (happens during response to acidic pH; part of adhesion of symbiont to host) PMID:19898842
- pyk (Pyruvate kinase): enables, IDA (happens during response to acidic pH; part of adhesion of symbiont to host) PMID:19898842
- tsf (Elongation factor Ts): enables, IDA (happens during response to acidic pH; part of adhesion of symbiont to host) PMID:19898842
- gpmA (2,3-bisphosphoglycerate-dependent phosphoglycerate mutase): enables, IDA (happens during response to acidic pH; part of adhesion of symbiont to host) PMID:19898842
- pgk (Phosphoglycerate kinase): enables, IDA (happens during response to acidic pH; part of adhesion of symbiont to host) PMID:19898842
- dnaK (Chaperone protein DnaK): enables, IDA (happens during response to acidic pH; part of adhesion of symbiont to host) PMID:19898842
- gltX (Glutamate--tRNA ligase): enables, IDA (happens during response to acidic pH; part of adhesion of symbiont to host) PMID:19898842
- mae (Malate oxidoreductase): enables, IDA (happens during response to acidic pH; part of adhesion of symbiont to host) PMID:19898842

peptidoglycan glycosyltransferase activity (molecular function, GO:0008955)
- ftsW (Probable peptidoglycan glycosyltransferase FtsW): enables, ISS

phosphoenolpyruvate-glycerone phosphotransferase activity (molecular function, GO:0047324)
- dhaK (PTS-dependent dihydroxyacetone kinase, dihydroxyacetone-binding subunit DhaK): enables, ISS
- dhaM (PTS-dependent dihydroxyacetone kinase, phosphotransferase subunit DhaM): enables, ISS
- dhaL: enables, ISS

phosphoenolpyruvate-protein phosphotransferase activity (molecular function, GO:0008965)
- ptsI (Phosphoenolpyruvate-protein phosphotransferase): enables, ISS

pyruvate kinase activity (molecular function, GO:0004743)
- pyk: enables, IDA PMID:8478320

L-malate catabolic process (biological process, GO:0043464)
- mleS: involved in, ISS

L-methionine biosynthetic process (biological process, GO:0071265)
- hom: involved in, ISS

L-threonine biosynthetic process (biological process, GO:0009088)
- hom: involved in, ISS

L-threonine metabolic process (biological process, GO:0006566)
- ilvA (L-threonine dehydratase biosynthetic IlvA): involved in, ISS

adhesion of symbiont to host (biological process, GO:0044406)
- dnaK: involved in, IDA PMID:19898842

aggregation of unicellular organisms (biological process, GO:0098630)
- dnaK: involved in, IDA (happens during response to acidic pH; part of adhesion of symbiont to host) in interaction with taxon 4932 PMID:19898842

carbohydrate metabolic process (biological process, GO:0005975)
- pgmB: involved in, IDA PMID:9084169

glycerol metabolic process (biological process, GO:0006071)
- glpK: involved in, ISS

negative regulation of DNA-templated transcription (biological process, GO:0045892)
- ynaB (HTH cro/C1-type domain-containing protein): involved in, IEP PMID:14617183
- copR (Transcriptional regulator): involved in, EXP PMID:17993525
- ccpA (Catabolite control protein A): involved in, IEP PMID:21262549

porphyrin-containing compound biosynthetic process (biological process, GO:0006779)
- hemW: involved in, IDA PMID:22142238

response to temperature stimulus (biological process, GO:0009266)
- htrA (Serine protease Do-like HtrA): involved in, IMP PMID:12855167

cell surface (cellular component, GO:0009986)
- pmi: located in, IDA (exists during response to acidic pH; exists during adhesion of symbiont to host) PMID:19898842
- groEL: located in, IDA (exists during response to acidic pH; exists during adhesion of symbiont to host) PMID:19898842
- infA: located in, IDA (exists during response to acidic pH; exists during adhesion of symbiont to host) PMID:19898842
- cysS: located in, IDA (exists during response to acidic pH; exists during adhesion of symbiont to host) PMID:19898842
- grpE: located in, IDA (exists during response to acidic pH; exists during adhesion of symbiont to host) PMID:19898842
- gap: located in, IDA (exists during response to acidic pH; exists during adhesion of symbiont to host) PMID:19898842
- fbaA: located in, IDA (exists during response to acidic pH; exists during adhesion of symbiont to host) PMID:19898842
- pyk: located in, IDA (exists during response to acidic pH; exists during adhesion of symbiont to host) PMID:19898842
- tsf: located in, IDA (exists during response to acidic pH; exists during adhesion of symbiont to host) PMID:19898842
- gpmA: located in, IDA (exists during response to acidic pH; exists during adhesion of symbiont to host) PMID:19898842
- pgk: located in, IDA (exists during response to acidic pH; exists during adhesion of symbiont to host) PMID:19898842
- dnaK: located in, IDA (exists during response to acidic pH; exists during adhesion of symbiont to host) PMID:19898842
- gltX: located in, IDA (exists during response to acidic pH; exists during adhesion of symbiont to host) PMID:19898842
- mae: located in, IDA (exists during response to acidic pH; exists during adhesion of symbiont to host) PMID:19898842

cytoplasm (cellular component, GO:0005737)
- glnA: located in, ISS
- LL1323: located in, ISS
- hemW: located in, IDA PMID:22142238
- dnaN (Beta sliding clamp): located in, ISS

plasma membrane (cellular component, GO:0005886)
- oppB (Oligopeptide transport system permease protein OppB): located in, ISS
- oppF (Oligopeptide transport ATP-binding protein OppF): located in, ISS
- oppC (Oligopeptide transport system permease protein OppC): located in, ISS
- oppD (Oligopeptide transport ATP-binding protein OppD): located in, ISS

Organism: Lactococcus lactis subsp. lactis Il1403
